Organism: Mus musculus
Source: Rat Genome Database disease ontology annotations
Evidence codes: IAGP association of genotype and phenotype; ISO sequence orthology

Genes annotated directly (1):
- Pibf1 (progesterone immunomodulatory binding factor 1): IAGP from MouseDO; ISO from OMIM; ISO from ClinVar PMID:25741868

Disease: Joubert syndrome 33
A Joubert syndrome that has material basis in homozygous or compound heterozygous mutation in the PIBF1 gene on chromosome 13q21.
Identifier: DOID:0080279
Synonyms: JBTS33; PIBF1-RELATED CONDITION
Parent terms: is a Joubert syndrome
